# negative regulation of proteasomal ubiquitin-dependent protein catabolic process

Organism: Candida dubliniensis CD36
Source: Gene Ontology annotations
Aspect: biological process
Evidence codes: IEA electronic annotation

Any process that stops, prevents, or reduces the frequency, rate or extent of the breakdown of a protein or peptide by hydrolysis of its peptide bonds, initiated by the covalent attachment of ubiquitin, and mediated by the proteasome.

Genes annotated directly (1):
- CD36_40520 (translocase): acts upstream of or within, IEA

Further genes annotated to more specific terms (1):
CDC28

Identifier: GO:0032435
Synonyms: down regulation of proteasomal ubiquitin-dependent protein catabolic process; down-regulation of proteasomal ubiquitin-dependent protein catabolic process; downregulation of proteasomal ubiquitin-dependent protein catabolic process
Parent terms: is a regulation of proteasomal ubiquitin-dependent protein catabolic process; is a negative regulation of proteasomal protein catabolic process; is a negative regulation of ubiquitin-dependent protein catabolic process
Regulates: negatively regulates proteasome-mediated ubiquitin-dependent protein catabolic process
Child terms with annotated genes: negative regulation of anaphase-promoting complex-dependent catabolic process (1)
